Organism: Mus musculus
Source: DIANA-TarBase v9

Targets supported by HITS-CLIP (5):
- Cdk16 (cyclin dependent kinase 16)
- Klhdc3 (kelch domain containing 3)
- Lars2 (leucyl-tRNA synthetase, mitochondrial)
- Snapc2 (small nuclear RNA activating complex, polypeptide 2)
- Tgfbr2 (transforming growth factor, beta receptor II)

Targets supported by Other (2):
- Nr5a2 (nuclear receptor subfamily 5, group A, member 2)
- Nanog (Nanog homeobox)

Targets supported by Western Blot, qPCR (1):
Hspa12b

microRNA: mmu-miR-134-5p
